kinetochore organization
Homo sapiens, miEAA, miRPathDB GO Biological process mature

microRNAs (3):
hsa-miR-215-5p, hsa-miR-192-5p, hsa-miR-221-3p
